cellular response to amino acid starvation
Macaca mulatta, Gene Ontology annotations

Any process that results in a change in state or activity of a cell (in terms of movement, secretion, enzyme production, gene expression, etc.) as a result of deprivation of amino acids.

Identifier: GO:0034198
Parent terms: is a cellular response to starvation; is a response to amino acid starvation
Child terms with annotated genes: cellular response to leucine starvation (12)
Aspect: biological process
Evidence codes: IBA biological aspect of ancestor; IEA electronic annotation

Genes annotated directly (5):
- EIF2AK4 (eukaryotic translation initiation factor 2 alpha kinase 4): involved in, IEA; IBA
- F6Y253: involved in, IBA
- NPRL2 (NPR2 like, GATOR1 complex subunit): involved in, IEA; IBA
- NPRL3 (NPR3 like, GATOR1 complex subunit): involved in, IEA; IBA
- TRIM32 (tripartite motif containing 32): involved in, IBA

Genes annotated directly: involved in, IEA (26):
RRAGB, RRAGC, FLCN, MAP3K5, MAPK3, MAPK1, SAMTOR, GPR155, EIF2S1, ATF3, CDKN1A, SESN2, EIF2AK2, SZT2, SH3GLB1, PRKD1, MTOR, RRAGD, EIF2AK3, LARS1, ATF4, SESN1, RRAGA, SESN3, MAPK8,
TFEB

Genes annotated directly: involved in, IBA; IEA (9):
- GCN1 (GCN1 activator of EIF2AK4)
- ITFG2 (integrin alpha FG-GAP repeat containing 2)
- KICS2 (KICSTOR subunit 2)
- KPTN (kaptin, actin binding protein)
- MIOS (meiosis regulator for oocyte development)
- RNF152 (ring finger protein 152)
- WDR24 (WD repeat domain 24)
- WDR59 (WD repeat domain 59)
- YWHAH (tyrosine 3-monooxygenase/tryptophan 5-monooxygenase activation protein eta)

Further genes annotated to more specific terms (4):
- ATF2 (activating transcription factor 2)
- RNF167 (ring finger protein 167)
- SAR1A (secretion associated Ras related GTPase 1A)
- SAR1B (secretion associated Ras related GTPase 1B)
